# SNU475

Organism: Homo sapiens
Source: Harmonizome dataset CCLE Cell Line Gene Mutation Profiles
Set type: cell line
Association: gene-cell line associations by mutation of gene in cell line
Measurement: gene mutation by hybrid capture sequencing

Genes (112):
LRRK1 STAC2 CIC AURKC MAP3K21 MITF CD44 CDKN2C NEK3 FLT3 ADARB2 TET1 TTN MAF NF1 ASPH ILK VEGFC ERN2 PGR C1QTNF12 MAML3 LAMA1 AAK1 RECQL4
CEP43 CPAMD8 GUCY2C LTK RANBP17 TP63 ACACB CRYBG1 ACVR1B NCOA3 IL21R TP53 PDE4DIP INSRR NBN MKRN3 MAP3K13 LAMP1 RPTOR MYLK GRB7 ADAM28 NPR1 CREB3L2 IL6ST
ETV1 ADAM10 NR1H2 GAS7 ZNF497 GLI3 PRKACG HSPA1B MAP3K4 SMURF1 ADGRG4 BCL3 HASPIN DNAH8 ITPR2 FLI1 TNFRSF9 MAP2K1 ACVR2A NPM1 FGFR3 HERC2 RIOK1 ADCK1 MAP3K1
SPTAN1 GRIA3 DUSP6 PCSK7 DGKB MAP2K6 KLK7 TRPM7 CTNNA2 NPRL2 NCAM1 CTBP2 AKAP12 TEC OBSCN IFNB1 HNF1A CDK11B NPAP1 MAP3K14 RIPK4 ABCA3 RBPJ PRKDC STK40
NOTCH4 SLK STK31 FOXP1 PSMA4 STYK1 PMS1 ALPK2 SOX10 MAP3K5 FN1 ABI1
